rough endoplasmic reticulum membrane
Homo sapiens, Harmonizome dataset COMPARTMENTS Text-mining Protein Localization Evidence Scores

The lipid bilayer surrounding the rough endoplasmic reticulum. (Gene Ontology, GO_0030867)

Set type: cellular component
Association: protein-cellular component associations from automated text-mining of biomedical literature
Measurement: association by text-mining

Genes (167):
SEC61A1, GAB2, A1BG, SEC63, SEC62, IRS1, SRPRA, TIMM23, GAB3, SAMM50, IRS2, GRB2, FRS2, SHC3, HSPA4, INSR, IRS4, RPN1, DERL1, SRPX, TIMM44, SRP54, CANX, TRAM1, PTPN11,
TIMM17A, TIMM22, PEX14, DNAH8, SRC, SERP1, FGF20, CHRDL1, PAM16, TRAM2, SPRY4, SHC1, LHFPL5, DNAJC19, SLC25A17, CRK, DOK2, GAB1, RPL23, UBE2G2, ERP27, GET3, PRKRA, EFS, DOK5,
KPNA4, INS, HSP90AA1, BCAP31, DNAJB9, SHC2, CABP5, PRNP, LHPP, DOK4, UBE2G1, CALR, SPCS3, CKAP4, DERL3, SYVN1, EDEM2, FSD1, ESX1, KRTCAP2, EXOC5, NEDD9, DDOST, TSPAN16, HM13,
MINDY3, CFTR, DNAJC3, DAD1, MTTP, APOB, AKT1, DOK3, SHC4, ASB14, TBX22, IRAG2, NRM, EXOC6, PTS, OPCML, IGF1, GFER, SSR2, COX18, CBL, MARCHF6, FAF2, DECR1, FGF1,
CHCHD4, CAVIN2, TRA2B, MAPKAPK5, HIF3A, HSPA5, MET, P4HB, NTM, P2RX2, PEX11B, ALG1, SLC16A8, DOK1, HSPD1, YME1L1, IGF1R, ARHGAP32, FAH, ZNF384, SNPH, RASA1, MIPEP, PI3, EGFR,
CYB5A, CDO1, FGFR2, AMFR, PRKCSH, SRSF9, CD3E, SRP14, TSPO, PEX12, TOMM5, PRL, CHIA, COLEC12, PEX10, MUSK, SRPRB, STATH, STX18, ERO1A, CDK20, CRHR1, SLC28A1, ABCG4, PEX13,
RPN2, EDNRB, CARD17P, ERBB2, CABP1, TRIM25, YJU2B, HRC, AACS, CNTFR, UGGT1, STT3A, RND1, TGFA, SRP9, SRP9P1, EDEM1
